Organism: Rattus norvegicus
Source: Gene Ontology annotations
Aspect: biological process
Evidence codes: IEA electronic annotation; ISO sequence orthology; ISS sequence or structural similarity

Genes annotated directly (8):
- Adgra2 (adhesion G protein-coupled receptor A2): acts upstream of or within, ISO
- Dcn (decorin): acts upstream of or within, ISO
- Emilin1 (elastin microfibril interfacer 1): involved in, IEA; ISO
- Il12a (interleukin 12A): acts upstream of, ISO
- Il12b (interleukin 12B): acts upstream of, ISO
- Mir16-2 (microRNA 16-2): acts upstream of, ISO | involved in, ISO
- Mir199a2 (microRNA 199a-2): acts upstream of, ISO
- Nr2f2 (nuclear receptor subfamily 2, group F, member 2): involved in, IEA; ISO

Genes annotated directly: involved in, ISS; ISO (4):
- Cadm4 (cell adhesion molecule 4)
- Dab2ip (DAB2 interacting protein)
- Hrg (histidine-rich glycoprotein)
- Hrgl1 (histidine-rich glycoprotein like 1)

Genes annotated directly: involved in, ISO (7):
- Mir342 (microRNA 342)
- Spry2 (sprouty RTK signaling antagonist 2)
- Sema6a (semaphorin 6A)
- Mir322-2 (microRNA mir-322-2)
- Angpt1 (angiopoietin 1)
- Pik3cb (phosphatidylinositol-4,5-bisphosphate 3-kinase, catalytic subunit beta)
- Mir322 (microRNA 322)

GO term: negative regulation of vascular endothelial growth factor signaling pathway
Any process that stops, prevents or reduces the frequency, rate or extent of vascular endothelial growth factor signaling pathway.
Identifier: GO:1900747
Synonyms: down regulation of vascular endothelial growth factor signaling pathway; down regulation of vascular endothelial growth factor signalling pathway; down regulation of VEGF signaling; down regulation of VEGF-activated signaling pathway; down-regulation of vascular endothelial growth factor signaling pathway; down-regulation of vascular endothelial growth factor signalling pathway
Parent terms: is a negative regulation of signal transduction; is a regulation of vascular endothelial growth factor signaling pathway; is a negative regulation of cellular response to vascular endothelial growth factor stimulus
Regulates: negatively regulates vascular endothelial growth factor signaling pathway
